PMC6280139-noy024 Suppl Supplementary information.docx-1-ERG ERG
Homo sapiens, Enrichr library Rummagene transcription factors

Study: PMC6280139
Set type: gene sets mined from supplementary tables of open-access papers
Resource: https://rummagene.com/

Genes (31):
- FANCL (FA complementation group L)
- FGF1 (fibroblast growth factor 1)
- FANCG (FA complementation group G)
- FAS (Fas cell surface death receptor)
- FGF2 (fibroblast growth factor 2)
- FANCM (FA complementation group M)
- FANCF (FA complementation group F)
- FAT3 (FAT atypical cadherin 3)
- FBXW7 (F-box and WD repeat domain containing 7)
- FANCD2 (FA complementation group D2)
- FAT1 (FAT atypical cadherin 1)
- TENT5C (terminal nucleotidyltransferase 5C)
- FANCB (FA complementation group B)
- EXOC2 (exocyst complex component 2)
- ESR2 (estrogen receptor 2)
- FBXO32 (F-box protein 32)
- ESR1 (estrogen receptor 1)
- EZH2 (enhancer of zeste 2 polycomb repressive complex 2 subunit)
- FANCE (FA complementation group E)
- ESRP1 (epithelial splicing regulatory protein 1)
- ABRAXAS1 (abraxas 1, BRCA1 A complex subunit)
- EZR (ezrin)
- ERRFI1 (ERBB receptor feedback inhibitor 1)
- FGF3 (fibroblast growth factor 3)
- FBXO11 (F-box protein 11)
- EXT2 (exostosin glycosyltransferase 2)
- FANCC (FA complementation group C)
- FANCA (FA complementation group A)
- EXT1 (exostosin glycosyltransferase 1)
- FANCI (FA complementation group I)
- ETV6 (ETS variant transcription factor 6)
